Phenotype: Megaduodenum
Species: Homo sapiens
Database: Human Phenotype Ontology gene annotations
Description: Dilation and elongation of the duodenum with hypertrophy of all layers of the duodenum.
Identifier: HP:0030996
Parent terms: is a Abnormal duodenum morphology

Genes with this phenotype in their diseases (3):
- ACTG2 (actin gamma 2, smooth muscle): visceral myopathy 1 (OMIM:155310, 6/6)
- MYH11 (myosin heavy chain 11): visceral myopathy 2 (OMIM:619350, 1/8)
- RAD21 (RAD21 cohesin complex component): Mungan syndrome (OMIM:611376, 3/3)
